InterPro Predicted Protein Domain Annotations
Organism: Homo sapiens
Source: Harmonizome
Protein domains predicted for gene products based on sequence similarity to known domain signatures

PDXP, PGP (2-phosphoglycolate phosphatase, eukaryotic)
PNP (Purine nucleoside phosphorylase)
OSCP1 (Organic solute carrier protein 1)
MITF, TFE3, TFEB, TFEC (Basic helix-loop-helix leucine zipper transcrition factor MiT/TFE)
CRYL1, HADH (3-hydroxyacyl-CoA dehydrogenase)
FASN, MCAT (Acyl transferase)
EPHX1 (Epoxide hydrolase)
PDE8A, PDE8B (Signal transduction response regulator, receiver domain)
ETAA1 (Ewing's tumour-associated antigen 1)
SH2B1, SH2B2, SH2B3 (Phenylalanine zipper)
MEA1 (Male enhanced antigen 1)
MT-CYB (Di-haem cytochrome, transmembrane)
KCNG1, KCNG2 (Potassium channel, voltage dependent, Kv6)
CDKN2A (Cyclin-dependent kinase inhibitor 2A)
WNT6 (Wnt-6 protein)
PRPF18, PRPF4 (Splicing factor motif)
MAP1B (Microtubule-associated protein 1B)
PAFAH1B1 (Dynein regulator LIS1)
PFKFB1, PFKFB2, PFKFB3, PFKFB4 (Fructose-2,6-bisphosphatase)
FMO1, FMO2, FMO3, FMO4, FMO5 (Flavin monooxygenase FMO)
RAD51AP1 (RAD51-associated protein 1)
CD2AP (CD2-associated protein)
HDHD5 (Cat eye syndrome critical region protein 5)
FMO1, FMO3, FMO4, FMO5 (Dimethylaniline monooxygenase, N-oxide-forming)
UCK2 (Uridine-cytidine kinase 2)
MOCS1 (Molybdenum cofactor biosynthesis C, bacterial-type)
CECR2 (Cat eye syndrome critical region protein 2)
SLC10A4 (Solute carrier family 10 member 4)
APLP1, APLP2, APP (Amyloidogenic glycoprotein)
TNFRSF13B (Tumour necrosis factor receptor 13B)
